Organism: Homo sapiens
Source: Harmonizome dataset HuBMAP ASCT+B Annotations
Set type: cell type
Association: gene-cell type associations from curated genetic association studies
Measurement: association by various assays and literature curation

Genes (8):
COL1A2 COL2A1 COL6A3 DCN FBLN1 LUM MFAP4 SOX9

Gene list: Extrapulmonary bronchus_CT1_lung perichondrial fibroblast
Link: http://purl.obolibrary.org/obo/CL_0019002
